PSMD6
Homo sapiens, miEAA, miRTarBase mature

microRNAs (5):
hsa-miR-331-3p hsa-miR-219a-5p hsa-miR-423-5p hsa-miR-192-5p hsa-miR-215-5p
